Organism: Homo sapiens
Source: miEAA, NPInter mature

microRNAs (10):
hsa-miR-6504-3p, hsa-miR-4676-3p, hsa-miR-5688, hsa-miR-33b-3p, hsa-miR-33a-3p, hsa-miR-4644, hsa-miR-892c-3p, hsa-miR-668-3p, hsa-miR-495-3p, hsa-miR-452-3p

microRNA set: NONHSAG001080
